Organism: Homo sapiens
Source: Harmonizome dataset DISEASES Text-mining Gene-Disease Association Evidence Scores
Set type: disease
Association: gene-disease associations from automated text-mining of biomedical literature
Measurement: association by text-mining

Genes (41):
RAP2A, ALPG, ALPP, ALPL, NRAS, KRAS, SIGLEC10, PCNT, ELOVL6, HRAS, GGT1, MAP9, USF2, AZU1, PLA2G1B, GGT2P, IL33, GAST, CLEC3A, CLEC2B, CLEC10A, TP53, PRSS3, PER3, CELA1,
CELA3B, MCM8, CHGA, SST, FBN1, SCN2A, MX1, TLR7, CD68, GNAS, SERPINA1, NT5E, PRRC2A, TLR3, SMAD4, GOT1

Gene set: choledochal cyst
